# epidermal cyst

Organism: Mus musculus
Source: Mouse Genome Informatics, Mammalian Phenotype annotations of single-gene genotypes

presence of one or more benign masses derived from the epidermis or the epithelium of a hair follicle, formed by enclosure of epithelium within the dermis and filled with keratin and lipid-rich inclusions

Genes whose perturbation gives this phenotype (6):
- Hr (Hr, lysine demethylase and nuclear receptor corepressor): Hr<rh>/Hr<rh> PMID:14471512; Hr<Tg5053Mm>/Hr<Tg5053Mm> PMID:8281013; Hr<Hp>/Hr<Hp> PMID:19513791; 1 more
- Plcd1 (phospholipase C, delta 1): Plcd1<tm1Tta>/Plcd1<tm1Tta> PMID:12805213
- Vdr (vitamin D (1,25-dihydroxyvitamin D3) receptor): Vdr<tm1Rge>/Vdr<tm1Rge> PMID:17123805
- Cfap53 (cilia and flagella associated protein 53): Cfap53<em1(IMPC)Wtsi>/Cfap53<em1(IMPC)Wtsi>
- Apc (APC, WNT signaling pathway regulator): Apc<tm2Rfo>/Apc<+> PMID:19578404; Apc<tm1Rak>/Apc<+> PMID:19578404
- Zdhhc21 (zinc finger, DHHC domain containing 21): Zdhhc21<dep>/Zdhhc21<dep> PMID:19956733

Identifier: MP:0003414
Synonyms: cystic epidermis; epidermal cysts
Parent terms: is a abnormal epidermal layer morphology; is a skin cyst
